Gene set: noradrenaline and adrenaline degradation Homo sapiens PWY-6342
Species: Homo sapiens
Database: Enrichr library HumanCyc 2016
Set type: genes taking part in a curated pathway
Resource: http://humancyc.org/

Genes (10):
- ADH4 (alcohol dehydrogenase 4 (class II), pi polypeptide)
- ADH1B (alcohol dehydrogenase 1B (class I), beta polypeptide)
- LRTOMT (leucine rich transmembrane and O-methyltransferase domain containing)
- ALDH3A2 (aldehyde dehydrogenase 3 family member A2)
- MAOB (monoamine oxidase B)
- COMT (catechol-O-methyltransferase)
- PNMT (phenylethanolamine N-methyltransferase)
- MAOA (monoamine oxidase A)
- ADH6 (alcohol dehydrogenase 6 (class V))
- ALDH2 (aldehyde dehydrogenase 2 family member)
